PMC2991775__F1
Homo sapiens, Harmonizome dataset PFOCR Pathway Figure Associations 2024

Pathways leading to the type I interferon production (Pathway Figure Optical Character Recognition, )

Study: PMC2991775
Link: https://pfocr.wikipathways.org/figures/PMC2991775__F1.html
Set type: pathway
Association: protein-pathway associations extracted from figures in published literature
Measurement: association by literature curation

Genes (25):
AIM2, BTK, CD14, EIF2A, FADD, HMGB1, IL10, IRF3, IRF5, IRF7, MAVS, RNASE1, RNASEL, SPP1, TAB2, TAB3, TANK, TBK1, TIRAP, TLR3, TLR4, TLR7, TLR8, TLR9, TRAF3
